Organism: Homo sapiens
Source: miEAA, isomiRdb Tissue specific mature

microRNAs (8):
hsa-miR-10396a-3p hsa-miR-10396b-3p hsa-miR-499a-5p hsa-miR-126-5p hsa-miR-490-3p hsa-miR-208b-3p hsa-miR-145-3p hsa-miR-133a-3p

microRNA set: heart specific
